Structure: AMshL
Species: Caenorhabditis elegans
Database: WormBase anatomy annotations
Description: Embryonic cell of pedigree ABplaapaapp, amphid sheath cell, left.
Identifier: WBbt:0003935
Synonyms: ABplaapaapp
Parent terms: is a amphid sheath cell; is a embryonic cell; part of amphid left sensillum

Genes expressed here (25):
- acd-1 (DEgenerin Like): WBPaper00032104
- ant-1.4 (ADP/ATP translocase): WBPaper00031899
- ced-7 (ABC transporter ced-7;ABC transporter domain-containing protein): WBPaper00003091
- clh-1 (CBS domain-containing protein): WBPaper00048997
- dab-1 (PID domain-containing protein): WBPaper00006219
- daf-6 (SSD domain-containing protein): WBPaper00025237 | enriched, WBPaper00061340
- dpy-31 (Zinc metalloproteinase dpy-31): WBPaper00035910
- grl-28 (Ground-like domain-containing protein): WBPaper00028754
- hlh-29 (BHLH domain-containing protein): WBPaper00029063
- inx-12 (Innexin-12): WBPaper00034741 | enriched, WBPaper00061340; WBPaper00065841
- inx-13 (Innexin): WBPaper00034741 | enriched, WBPaper00061340; WBPaper00065841
- inx-5 (Innexin-5): WBPaper00034741 | enriched, WBPaper00065841
- nas-11 (Zinc metalloproteinase nas-11): WBPaper00035910
- nas-31 (Zinc metalloproteinase nas-31): WBPaper00035910 | enriched, WBPaper00061340; WBPaper00065841
- nsy-7 (Transcription factor nsy-7): WBPaper00032896
- pezo-1 (Piezo-type mechanosensitive ion channel component 1): WBPaper00062438
- pps-1 (Sulfate adenylyltransferase): WBPaper00027123 | enriched, WBPaper00065841
- pst-1 (Adenosine 3'-phospho 5'-phosphosulfate transporter 1): WBPaper00036358
- rig-3 (Neuronal immunoglobulin domain-containing protein rig-3): WBPaper00033047
- spig-11 (DUF19 domain-containing protein): WBPaper00032104 | enriched, WBPaper00061340; WBPaper00065841
- srh-270 (Serpentine Receptor, class H): partial, WBPaper00053510
- toh-1 (Zinc metalloproteinase nas-26): WBPaper00035910 | enriched, WBPaper00061340; WBPaper00065841
- unc-71 (Disintegrin and metalloproteinase domain-containing protein unc-71): WBPaper00002626
- unc-73 (CRAL-TRIO domain-containing protein;DH domain-containing protein;Rho guanine nucleotide exchange factor 26;Triple functional domain protein): WBPaper00003027
- ztf-16 (Zinc finger protein ztf-16): WBPaper00040681 | enriched, WBPaper00061340; WBPaper00065841

Genes expressed here: enriched, WBPaper00061340 (185):
gst-10, lec-2, exc-1, npr-42, T05A7.7, vha-11, vha-8, F59D12.2, fbxb-101, M03F8.5, syx-2, F58D5.2, T23B3.2, nkb-3, cest-32, Y56A3A.6, C02G6.3, C25E10.16, H05C05.4, F23F1.6, ncx-2, aff-1, srp-6, nhr-7, F13H10.6,
T19C3.2, ifa-1, R05G6.10, clc-5, srlf-1, gst-36, mrp-2, dhsl-4, M03E7.2, frpr-6, glct-6, srr-4, ugt-45, C18B10.6, slt-1, K12G11.6, F38H4.4, F47B8.13, Y73B6A.3, ZK418.7, vha-13, vha-2, srap-1, F44E2.10, F17H10.2,
K04B12.2, gst-33, R07A4.4, D2030.12, bigr-1, K11H12.7, F46G11.2, K01A2.5, R04B3.3, Y22D7AL.6, nra-1, Y87G2A.16, T19D12.2, cal-5, nhr-56, F32A5.4, Y48G9A.7, Y51H7C.12, dpf-2, srlf-15, vpat-1, C12D5.10, dyf-4, lin-33, wrt-5,
Y57E12AR.1, C03G6.17, ugt-2, ttr-51, M176.5, vha-9, C34B2.11, mltn-13, C50F4.10, ugt-52, R06C1.4, F11E6.8, ifb-1, Y26E6A.3, sra-39, C01C10.2, nhr-204, clc-2, hhat-2, lad-2, srlf-3, hsp-43, Y46H3C.7, C12D12.3, gldi-7,
cutl-11, madf-1, C30F12.5, ZK1055.7, srd-10, F40G12.5, T04C12.11, C08H9.15, W07G4.8, bgnt-1.1, T01C8.2, tor-2, fut-8, Y71G12B.31, M110.8, C35D6.4, srh-46, lpr-6, spp-31, vep-2, nsy-4, hhat-1, str-66, nex-3, F49C12.12,
lim-8, gst-5, gpap-1, F53H4.3, pros-1, vha-19, str-94, exc-12, cutl-6, nssp-35, F47B8.8, cyp-33A1, gst-28, F20G2.2, B0244.16, unc-23, lbp-7, nhr-31, pqn-16, C34C6.3, rft-1, C17G1.5, Y39E4B.5, klp-6, vem-1,
ZK909.3, F59F5.7, vha-17, snf-3, ZK470.14, math-1, cka-1, C04A11.1, F15H9.1, F25D1.5, magu-2, C18B2.2, nhr-173, C25E10.11, sma-5, ttr-15, nhr-67, vha-10, hrg-14, T24A6.20, Y32G9B.1, R12C12.5, cutl-21, best-13, nac-2,
mam-8, D2092.8, lpr-3, C54F6.6, F52C9.5, R10H1.1, tre-5, atf-8, btb-18, sre-14

Genes expressed here: enriched, WBPaper00061340; WBPaper00065841 (106):
T05C1.1, spig-9, F11E6.10, spp-19, B0478.3, F31D5.2, Y69H2.1, ttr-43, C25E10.13, F26C11.1, vha-12, spig-10, R11D1.13, spig-4, R05A10.3, K03B4.9, C05D12.1, gmap-2, Y38H6A.3, rdy-2, dhs-15, pugs-1, Y48G1BL.7, Y57G11C.31, tor-1,
srlf-24, dlhd-1, ptr-11, Y67A10A.11, F59A7.5, F59E11.2, ifa-4, F22D6.15, srr-1, ZK563.2, gst-23, K01A6.8, spig-7, gad-3, K09B3.1, kcc-3, F16F9.3, srlf-32, T07G12.2, ZK856.7, K11E4.1, Y38H6A.5, K01A6.7, nas-8, R13D7.2,
K09G1.1, dbd-7, R05A10.2, F35C11.7, Y39H10A.1, txt-17, vha-5, chst-1, rom-2, W06A11.1, Y73C8C.4, C08F11.1, R05A10.4, F59D12.3, spig-1, F07C6.3, F40F8.4, pqn-35, smex-1, cfh-1, F35B12.9, cpg-22, srlf-28, F59A7.2, T13C2.2,
Y49F6B.12, F52E1.2, C27A7.3, T25B9.11, T25B9.12, C31H5.1, Y57G11C.38, F11C7.2, Y69A2AR.22, Y79H2A.12, gei-18, che-14, glam-1, B0222.11, F40G12.6, tag-209, hmit-1.2, Y42G9A.2, T19H12.3, T01D3.3, C27A7.8, ceh-37, Y54G2A.32, B0285.6, Y23H5B.3,
glt-5, W03C9.6, ZK669.5, F53F4.1, clec-224, ttx-1

Genes expressed here: enriched, WBPaper00065841 (255):
clec-96, R03H10.2, T02B11.4, K02E11.3, oac-59, ugt-8, T09B9.1, C01B10.7, Y55B1BL.1, ZK105.13, xdh-1, B0303.11, H12D21.6, R09H10.7, tag-196, nspg-1, mfsc-1, klo-1, Y105C5A.8, ptr-8, ugt-31, srsx-34, nmrk-1, F55A11.7, F52E1.5,
F57E7.4, Y105E8B.9, twk-34, AC3.5, T07D10.10, F14F9.8, F53B3.5, glt-1, C54G4.2, clec-184, nssp-41, C09G9.5, C15B12.4, fig-1, cutl-12, hmit-1.3, F23F1.4, Y7A9A.1, cest-34, T26C5.3, ZK105.6, C27A2.12, C39E9.8, nlp-16, pitr-3,
C54F6.20, fmo-4, C56E10.3, R07B7.6, W09G12.10, C34D1.4, K02E11.6, srt-7, fezf-1, dhs-2, F08G2.8, F21C10.11, F21A3.3, C06A12.19, ctsa-3.2, Y54G2A.10, spig-3, K02E11.4, K09H9.8, ptr-6, C09D4.1, mab-7, B0252.3, dhs-20, nsph-1.2,
F26A1.8, F58A4.1, Y69H2.3, pitr-2, col-46, fbxb-118, C01A2.2, col-187, hex-2, Y41G9A.5, str-176, F26F2.1, B0410.3, K11G9.5, twk-25, cest-24, C50F4.8, F59A7.11, anp-1, dhs-26, F57C12.2, cyp-13A5, F36F2.7, F44B9.10, srx-58,
K02E11.7, cah-4, C47E12.14, F11A5.17, fut-4, twk-33, pho-7, C25E10.4, best-18, cyp-36A1, F02C12.1, T04F3.1, F12E12.12, ZK105.12, vap-1, faah-1, F10C2.7, spig-8, R11D1.4, lin-48, alh-10, C12D5.9, K09H9.5, ent-7, gur-5,
clec-198, ZK938.10, F45E4.5, T20F5.4, C25E10.5, Y39B6A.30, T16H12.9, C49A9.9, W01C9.1, spig-6, skpo-1, haao-1, R11D1.3, cnc-10, lact-6, K01A6.4, nhr-158, K08B5.1, F10E9.12, cutl-20, F44D12.2, B0024.15, nas-32, ttr-20, Y54G2A.44,
T22F3.7, Y105C5B.5, F44F4.3, qua-1, R09H10.1, rips-1, C02F5.14, Y42A5A.3, tofu-2, C45G7.13, sre-16, ttr-53, gpa-12, pho-12, B0361.9, T28C12.15, clc-11, cyp-13A3, spi-1, nas-30, R01B10.3, lips-15, K09C6.9, clec-199, C46H11.7,
lpr-1, W01A8.6, F59E11.7, ttbk-8.1, fmo-2, dbd-17, T28C12.2, grl-12, F26F12.5, che-12, Y47D7A.13, zipt-16, T11B7.5, spig-5, hum-4, F41D3.9, fkb-7, K11D9.3, R03A10.5, txt-11, Y18H1A.9, scl-3, tbc-19, K02B12.6, abf-2,
catp-1, nhr-44, Y69H2.10, C11G10.1, col-137, F40E3.5, lgc-27, T16G1.7, K02E11.5, C47E12.9, clc-8, nprt-1, exc-14, far-8, Y15E3A.4, B0228.1, C54G4.3, nhr-153, F55H12.4, spig-13, C48E7.1, pho-6, rbm-22, gpx-5, nhr-53,
oat-1, T08B1.4, ges-1, B0496.11, R08E5.4, H09G03.1, C34F11.8, F11C7.7, nssp-65, F46C3.6, F20G2.1, zipt-2.2, K06A4.10, lin-46, F21C10.13, T16G1.2, Y105C5A.25, bus-24, nlp-119, pqn-74, ptr-12, F46C3.2, H14N18.2, svct-1, ugt-55,
F21A9.1, C55A6.4, F58E6.5, tyr-2, T25E12.14
